Organism: Homo sapiens
Source: Enrichr library Jensen DISEASES
Set type: genes associated with a disease
Resource: http://diseases.jensenlab.org/

Genes (15):
CLMP, FGF7, GAST, GCG, GLP2R, HPN, IFRD1, IGF1, LPGAT1, PYY, SLC15A1, SLC2A5, SLC5A1, SLFN12, SST

Set: Short bowel syndrome
